TUSC3 (Homo sapiens): relations recorded in curated interaction databases

TUSC3 interacts with BMI1 (BioGRID) [PMID 19451220]; CA9 (BioGRID) [PMID 28692057]; CCDC47 (BioGRID) [PMID 35271311]; CHRNA4 (BioGRID) [PMID 33961781]; CHRNB2 (BioGRID) [PMID 33961781]; CHRNB4 (BioGRID) [PMID 33961781]; CHRND (IntAct/BioGRID) [PMID 28514442, 33961781]; CHRNE (BioGRID) [PMID 33961781]; CLEC12B (BioGRID) [PMID 33961781]; DAD1 (BioGRID) [PMID 33961781]; DDOST (BioGRID) [PMID 35271311]; DPM2 (BioGRID) [PMID 33961781]; EIF2AK3 (BioGRID) [PMID 33961781]; EVI2B (BioGRID) [PMID 33961781]; FBXO6 (BioGRID) [PMID 22268729]; FLOT2 (BioGRID) [PMID 33961781]; GABRA3 (IntAct/BioGRID) [PMID 28514442, 33961781]; GABRD (IntAct/BioGRID) [PMID 28514442, 33961781]; GGT7 (IntAct/BioGRID) [PMID 28514442, 33961781]; HFE (BioGRID) [PMID 33961781]; HNRNPL (BioGRID) [PMID 28611215]; HPN (BioGRID) [PMID 33961781]; HTR3A (IntAct/BioGRID) [PMID 28514442, 33961781]; HTR3C (IntAct/BioGRID) [PMID 26186194, 28514442, 33961781]; INS (BioGRID) [PMID 32457219].
TUSC3 interacts with LIN52 (BioGRID) [PMID 33961781]; LIN54 (IntAct/BioGRID) [PMID 28514442, 33961781]; MCOLN3 (IntAct/BioGRID) [PMID 26186194, 28514442, 33961781]; MLEC (BioGRID) [PMID 33961781]; NDRG3 (IntAct/BioGRID) [PMID 28514442, 33961781]; NHERF2 (IntAct/BioGRID) [PMID 28514442]; NKAIN1 (BioGRID) [PMID 33961781]; OST4 (BioGRID) [PMID 35271311]; PABIR2 (IntAct/BioGRID) [PMID 28514442, 33961781]; PEX19 (BioGRID) [PMID 26186194, 33961781]; PPP1CA (BIND/IntAct/BioGRID/HPRD) [PMID 15231748]; RANBP1 (BioGRID) [PMID 35271311]; RNF185 (IntAct/BioGRID) [PMID 28514442, 33961781]; RNF4 (BioGRID) [PMID 29180619]; RP2 (BioGRID) [PMID 33961781]; RPN2 (IntAct/BioGRID) [PMID 28514442, 33961781, 35271311]; SCN3B (IntAct/BioGRID) [PMID 28514442, 33961781]; SIDT2 (BioGRID) [PMID 33961781]; SLC28A2 (BioGRID) [PMID 33961781]; ST14 (BioGRID) [PMID 33961781]; STT3B (BioGRID) [PMID 33961781, 35271311]; STXBP1 (IntAct/BioGRID) [PMID 28514442, 33961781]; STXBP2 (IntAct/BioGRID) [PMID 28514442, 33961781]; SYNE4 (IntAct/BioGRID) [PMID 26186194, 28514442, 33961781]; TACC1 (BioGRID) [PMID 33961781].
TUSC3 interacts with TMED7 (BioGRID) [PMID 33961781]; TMEM106B (BioGRID) [PMID 33545068]; TTYH1 (BioGRID) [PMID 33961781]; UPK1A (IntAct/BioGRID) [PMID 28514442]; VPS35 (IntAct) [PMID 24980502].
TUSC3 is in a complex with DAD1 (CORUM) [PMID 12887896]; DDOST (CORUM) [PMID 12887896]; MAGT1 (CORUM) [PMID 12887896]; RPN1 (CORUM) [PMID 12887896]; RPN2 (CORUM) [PMID 12887896]; STT3B (CORUM) [PMID 12887896].